Organism: Homo sapiens
Source: miEAA, NPInter mature

microRNAs (1):
- hsa-miR-155-3p

microRNA set: LINC00240
